Organism: Xenopus laevis
Source: Gene Ontology annotations
Aspect: cellular component
Evidence codes: IEA electronic annotation

Genes annotated directly: part of, IEA (11):
polr2d.L polr2e.L polr2f.L polr2f.S polr2h.L polr2h.S polr2i.L polr2i.S polr2j.L polr2l.L polr2l.S

GO term: RNA polymerase II, core complex
RNA polymerase II, one of three nuclear DNA-directed RNA polymerases found in all eukaryotes, is a multisubunit complex; typically it produces mRNAs, snoRNAs, and some of the snRNAs. Two large subunits comprise the most conserved portion including the catalytic site and share similarity with other eukaryotic and bacterial multisubunit RNA polymerases. The largest subunit of RNA polymerase II contains an essential carboxyl-terminal domain (CTD) composed of a variable number of heptapeptide repeats (YSPTSPS). The remainder of the complex is composed of smaller subunits (generally ten or more), some of which are also found in RNA polymerases I and III. Although the core is competent to mediate ribonucleic acid synthesis, it requires additional factors to select the appropriate template.
Identifier: GO:0005665
Synonyms: DNA-directed RNA polymerase II, core complex
Parent terms: is a nuclear DNA-directed RNA polymerase complex; part of RNA polymerase II, holoenzyme
